neural tube formation
Macaca mulatta, Gene Ontology annotations

The formation of a tube from the flat layer of ectodermal cells known as the neural plate. This will give rise to the central nervous system.

Identifier: GO:0001841
Synonyms: neural tube morphogenesis; neurulation
Parent terms: is a embryonic epithelial tube formation; part of neural tube development
Child terms with annotated genes: primary neural tube formation (20)
Aspect: biological process
Evidence codes: IEA electronic annotation

Genes annotated directly (1):
- PTCH1 (patched 1): involved in, IEA

Further genes annotated to more specific terms (20):
- TGFB1 (transforming growth factor beta 1)
- RALA (RAS like proto-oncogene A)
- SEMA4C (semaphorin 4C)
- A0A1D5QGH4
- LRP2 (LDL receptor related protein 2)
- BCL10 (BCL10 immune signaling adaptor)
- PRICKLE1 (prickle planar cell polarity protein 1)
- BMP7 (bone morphogenetic protein 7)
- MTHFD1 (methylenetetrahydrofolate dehydrogenase, cyclohydrolase and formyltetrahydrofolate synthetase 1)
- KDM2B (lysine demethylase 2B)
- TGFB2 (transforming growth factor beta 2)
- GRHL3 (grainyhead like transcription factor 3)
- DEAF1 (DEAF1 transcription factor)
- PLXNB2 (plexin B2)
- VASP (vasodilator stimulated phosphoprotein)
- MTHFD1L (methylenetetrahydrofolate dehydrogenase (NADP+ dependent) 1 like)
- PHACTR4 (phosphatase and actin regulator 4)
- FUZ (fuzzy planar cell polarity protein)
- FOLR1 (folate receptor alpha)
- TRAF6 (TNF receptor associated factor 6)
